Set: GOBP_PROTEIN_LOCALIZATION_TO_ORGANELLE
Species: Mus musculus
Database: MSigDB 2026.2.Mm, GO biological process
Description: protein localization to organelle
Exact source: GO:0033365

Members (996):
1700009N14Rik, 4930550C14Rik, 4933427D14Rik, Abca7, Abhd17a, Abhd17b, Abhd17c, Abl1, Abra, Acd, Adam10, Adam22, Adar, Adcy10, Agap3, Agt, Agtr2, Ahr, Aip, Akap1, Akap11, Akap5, Akirin2, Akt1, Angpt1,
Ank2, Ankrd13a, Ankrd66, Anks4b, Ap3b1, Ap3d1, Ap4m1, Apc, Aplf, Apod, App, Appl1, Appl2, Arf1, Arf4, Arf6, Arfrp1, Arl1, Arl13a, Arl13b, Arl2, Arl2bp, Arl3, Arl5a, Arl5b,
Arl5c, Arl6, Arl8b, Arrb1, Arrb2, Asap1, Asf1a, Ate1, Atf2, Atg14, Atg9a, Atm, Atp13a2, Atp5if1, Atp6v1d, Atr, Atrx, Aup1, Aurka, Aurkb, Bag1, Bag3, Bag4, Bag6, Bard1,
Bax, Bbc3, Bbip1, Bbs1, Bbs4, Bbs9, Bcap31, Bcl3, Bcs1l, Becn1, Bicd1, Bicd2, Bid, Bloc1s6, Bmal1, Bmp4, Bnip3l, Brat1, Brca1, Brd2, Brd3, Brme1, Btf3, Bub1b, Bub3,
C1ql2, C1ql3, C2cd3, Cabp1, Cacna2d2, Cacnb4, Cacng2, Cacng3, Cacng7, Calr, Camk2a, Caml, Card10, Carm1, Cav2, Cbl, Cbx5, Cc2d2a, Cc2d2b, Ccdc14, Ccdc39, Ccdc40, Ccdc47, Ccdc66, Ccdc88a,
Cd2ap, Cd36, Cd81, Cdh1, Cdk1, Cdk2, Cdk20, Cdk5, Cdk5rap3, Cdk9, Cdkl5, Cdkn1a, Cdkn2a, Cenpa, Cenpq, Cep131, Cep192, Cep250, Cep350, Cep63, Cep72, Cep78, Cep83, Cfap53, Cfap58,
Cfl1, Champ1, Chchd4, Chga, Chmp7, Chp1, Chp2, Ciz1, Cldn18, Clu, Cnep1r1, Cnih3, Cog7, Col1a1, Cops9, Cox18, Cpe, Cplane1, Crebbp, Cript, Crocc, Cry2, Csnk1d, Csprs, Ctcf,
Ctdnep1, Ctnna1, Cttnbp2nl, Cubn, Cwh43, Cyren, Dag1, Daxx, Dclk1, Dclk2, Dclk3, Dcp1a, Dcp1b, Dctn2, Ddit3, Ddrgk1, Ddx1, Ddx3x, Ddx5, Ddx56, Dele1, Depdc5, Dhx9, Diaph1, Disc1,
Dlg1, Dlg2, Dlg4, Dmap1, Dnaaf11, Dnah11, Dnaja1, Dnajb6, Dnajc15, Dnajc19, Dnlz, Dnm1l, Drd1, Dtnbp1, Dtx3l, Dusp18, Dusp21, Dvl1, Dync2h1, Dyrk1a, Dzip1, Dzip1l, E2f3, Ect2, Edn1,
Efcab7, Egf, Egfr, Ehd1, Ei24, Eif2ak1, Eif2ak3, Eif4enif1, Elavl1, Emc1, Emc10, Emc2, Emc3, Emc4, Emc6, Emc7, Emc8, Emc9, Entr1, Ep300, Epb41l3, Epm2a, Eps15, Erbb2, Erbb4,
Ercc6, Erlec1, Esco2, Esr1, Exoc4, Exoc7, Ezh2, Ezr, F2, Fam149b, Fam170a, Fam47e, Fam53a, Fam53b, Fam53c, Fam76b, Fam83d, Fam83h, Fbxo4, Fbxo7, Fbxw7, Fermt1, Fermt2, Fgf9, Filip1,
Filip1l, Fkbp8, Fkrp, Flcn, Flna, Fnip1, Frey1, Fsip2, Fyn, G2e3, Gabarap, Gabarapl2, Gak, Gas2l1, Gas2l2, Gas8, Gbf1, Gbp4, Gbp5, Gcc2, Gckr, Gdi2, Get1, Get3, Get4,
Gfy, Gga1, Gga3, Ghsr, Git1, Gja1, Gli3, Glis2, Glmp, Glul, Gm49336, Gnai1, Gnl3, Gnl3l, Gnptab, Golph3, Gpc4, Gpc6, Gper1, Gphn, Gpn1, Gpn3, Gpr137b, Gpr155, Gpr45,
Gpsm2, Grik5, Grin2a, Grk2, Grm5, Grpel1, Grpel2, Gsk3a, Gsk3b, Gusb, H2ac6, H2ax, H4c1, Haspin, Hcls1, Hdac3, Hdac6, Hdgf, Heatr1, Heatr3, Hgs, Hhex, Hikeshi, Hk1, Hk2,
Hltf, Hm629797, Hnf4a, Hnrnpm, Hnrnpu, Hook3, Hpf1, Hras, Hsp90aa1, Hsp90ab1, Hspa1l, Hspa4, Hspa5, Hspa8, Hsph1, Htatsf1, Htr2a, Htt, Hyal2, Iffo1, Ifnar1, Ifnar2, Ifnb1, Ifng, Ift122,
Ift140, Ift20, Ift27, Ift56, Ift80, Igf2r, Igtp, Ik, Il10ra, Il33, Il6, Ilrun, Immp1l, Immp2l, Ing1, Inpp5e, Ins1, Ins2, Insig1, Insig2, Ints13, Ints6, Ints8, Invs, Ipo11,
Ipo13, Ipo4, Ipo5, Ipo7, Ipo8, Ipo9, Iqce, Iqsec2, Irgm1, Irgm2, Irs1, Isg15, Jak1, Jak2, Jarid2, Jup, Kalrn, Kat5, Kat7, Kcmf1, Kcnq2, Kcnq3, Kdelr1, Kdelr2, Kdelr3,
Kics2, Kif20b, Kif2c, Kif3a, Klhl21, Kmt5a, Knl1, Kntc1, Kpna1, Kpna2, Kpna3, Kpna4, Kpna6, Kpna7, Kpnb1, Kptn, Lamp2, Lamtor1, Lamtor4, Lamtor5, Laptm5, Larp7, Lats1, Lats2, Lef1,
Lemd2, Lep, Lgi1, Lhcgr, Lhfpl4, Limk2, Lmbrd1, Lmna, Lmnb1, Lmnb2, Lonp2, Lpar1, Lrp2, Lrrc45, Lrrk2, Lrsam1, Luzp1, Lypla1, Lyset, Lztfl1, Lzts2, M6pr, Macroh2a1, Maged1, Magi2,
Maip1, Mamdc4, Map1a, Map2k1, Mapk1, Mapk14, Mapk15, Mapk8, Mapre1, Mapre2, Mapre3, Mapt, Marchf5, Mark3, Mark4, Mat2a, Mavs, Mbtps1, Mbtps2, Mcm8, Mcm9, Mcoln1, Mcph1, Mcrs1, Mdc1,
Mdfic, Mdm2, Meak7, Med1, Mepce, Mff, Mfhas1, Mfsd1, Mgarp, Mgat3, Micall1, Mid1, Mid2, Mis18a, Mmgt1, Mmgt2, Mmp12, Mms22l, Moap1, Mon1a, Mon1b, Mon2, Morc3, Mrnip, Msn,
Msx1, Mtbp, Mtch1, Mtch2, Mtor, Mtx1, Mtx2, Mtx3, Naca, Nbea, Nbn, Nbr1, Ncln, Ncoa4, Ndp, Nedd4, Neto1, Neto2, Neurl1b, Neurl3, Nf1, Nf2, Nfatc3, Nfkbia, Ngfr,
Nin, Nlk, Nmd3, Nmt1, Noc4l, Nol3, Nol8, Nolc1, Nomo1, Nop14, Nop53, Nos3, Notch1, Nphp4, Npm1, Nprl2, Nptx1, Nptx2, Nptxr, Nr4a1, Nr5a1, Nrp1, Nrxn3, Nsfl1c, Nuak2,
Nudcd3, Numa1, Nup107, Nup133, Nup153, Nup155, Nup160, Nup188, Nup214, Nup35, Nup50, Nup54, Nup62, Nup62cl, Nup85, Nup88, Nup93, Nup98, Nutf2, Nvl, Obsl1, Odad4, Ogt, Olfm1, Olfm2,
Oma1, Optn, Ormdl3, Os9, Osbpl8, Otud7b, Oxa1l, Pacs1, Pacsin2, Paf1, Pak1, Pam16, Paqr3, Pard6a, Park7, Parl, Parp1, Parp2, Parp3, Parp9, Pcare, Pck1, Pcm1, Pde6d, Pex1,
Pex10, Pex12, Pex13, Pex14, Pex16, Pex19, Pex2, Pex26, Pex3, Pex39, Pex5, Pex5l, Pex6, Pex7, Pgr, Phb2, Phip, Pias4, Pibf1, Pik3c3, Pik3r1, Pik3r2, Pik3r4, Pikfyve, Pin1,
Pin1rt1, Pink1, Pinx1, Pkia, Pkig, Plk1, Plrg1, Pmaip1, Pml, Pmpca, Pmpcb, Pola2, Polr1a, Pom121, Pom121l2, Potefam3a, Pphln1, Ppp1r15a, Ppp1r9b, Ppp2r2b, Ppp3ca, Ppp3cb, Ppp3r1, Prdm16, Prickle1,
Prkaa1, Prkaa2, Prkaca, Prkcd, Prkcq, Prkcz, Prkd1, Prkdc, Prkn, Prmt1, Psen1, Ptgs2, Ptpn22, Ptpn23, Ptpn5, Pttg1ip, Pttg1ip2, Pygo1, Rab11a, Rab11fip3, Rab23, Rab29, Rab33b, Rab34, Rab35,
Rab5a, Rab5if, Rab6a, Rab6b, Rab7, Rab8a, Rab8b, Rabep1, Rad17, Rad21, Rala, Ran, Ranbp2, Ranbp6, Rangap1, Rap1a, Rap1gds1, Rapgef4, Rapsn, Rasl2-9, Rassf5, Rb1, Rbm22, Rcc2, Rcsd1,
Rdx, Rer1, Rhno1, Ripor1, Rnf152, Rnf186, Rnf4, Rnf8, Rock2, Rom1, Romo1, Ropn1, Rpa1, Rpa2, Rpain, Rpf2, Rpgr, Rpl11, Rptor, Rraga, Rragc, Rrp7a, Rrs1, Rtn4, Samm50,
Samtor, Sarm1, Scarb2, Scg3, Sec13, Sec61a1, Sesn2, Setd2, Sgta, Sh3bp4, Sh3glb1, Sh3kbp1, Shh, Siah3, Sigmar1, Sin3a, Sirt1, Sirt4, Sirt6, Six1, Six2, Six3, Six4, Skp1, Skp2,
Slf1, Slf2, Smc5, Smo, Smurf1, Snf8, Snhg15, Snupn, Snx10, Snx16, Sorl1, Sort1, Sox9, Sp100, Spag5, Spata7, Spdl1, Spg11, Spi1, Spin1, Spo11, Sprn, Sqstm1, Src, Srebf1,
Srgn, Srsf1, Ssb, Stag3, Stam, Stat3, Stil, Sting1, Stk11, Stk3, Stk4, Sufu, Sumo1, Sumo3, Sun1, Sun2, Supt7l, Syk, Syne1, Syne2, Sys1, Syt11, Szt2, Taf3, Taf8,
Tardbp, Tasor, Tax1bp1, Tbc1d32, Tbk1, Tbrg1, Tcf7l2, Tctn1, Tctn2, Tek, Terf2, Terf2ip, Tert, Tesk1, Tex15, Tfrc, Tgfb1, Tgfb2, Tgs1, Tia1, Timm17a, Timm17b, Timm21, Timm23, Timm44,
Timm50, Timm8a1, Tinf2, Tmco1, Tmco6, Tmed10, Tmed2, Tmem107, Tmem108, Tmem126a, Tmem147, Tmem201, Tmem30a, Tmem98, Tnfrsf1a, Tnik, Tnks, Tnks2, Tnpo1, Tnpo2, Tnpo3, Tnrc18, Tollip, Tomm20, Tomm20l,
Tomm22, Tomm34, Tomm40, Tomm40l, Tomm5, Tomm7, Tomm70a, Tonsl, Topbp1, Topors, Tor1a, Tor1aip1, Tor1aip2, Tor1b, Tpp1, Tpr, Trabd, Traf3ip2, Traf6, Tram1, Tram1l1, Tram2, Trappc12, Trim28, Trim29,
Trim32, Trim37, Trim40, Trim69, Trim8, Trip11, Trp53, Trp53bp1, Tsc2, Tsg101, Tspo, Ttbk2, Ttc21a, Ttc21b, Ttk, Tub, Tulp1, Tulp2, Tulp3, Txn1, Txnip, Tyk2, Uaca, Ubac2, Ube3a,
Ubl4a, Ubr4, Ubr5, Ubxn2b, Ufm1, Uhrf1, Umod, Uqcrc1, Ush1c, Usp9x, Utp14a, Utp14b, Utp25, Vapa, Vcp, Vcpip1, Vegfa, Vps25, Vps26b, Vps28, Vps35, Vps36, Vps37a, Vps37b, Vps37c,
Vps37d, Vps41, Vps4a, Vps53, Vps54, Vps8, Vrk1, Vwc2, Wapl, Washc2, Wdr19, Wdr24, Wdr35, Wdr44, Wdr83os, Wnk1, Wrap53, Wrn, Wwtr1, Xbp1, Xpa, Xpo1, Xrcc4, Xrcc5, Yap1,
Ybx1, Ywhab, Ywhae, Ywhag, Ywhaz, Zbtb16, Zbtb7a, Zc3h12a, Zdhhc1, Zdhhc12, Zdhhc19, Zdhhc3, Zdhhc5, Zfp423, Zfyve16, Zic1, Zmynd10, Zmynd8, Zpr1, Zw10, Zwilch
